Relations of Homo sapiens IL17F in MSigDB transcription factor motif sets, through Pathway Commons

IL17F has its expression controlled by NKX2-1; POU2F1; PRRX2; RORA; RUNX1; RUNX2; ZEB1.